Transcription factor: HHEX (hematopoietically expressed homeobox)
Species: Homo sapiens
Database: ChEA3 tissue library, innate immunity
Content: genes co-expressed with the factor in samples of this tissue

Co-expressed genes (300):
RNF166 INPP5D ZFP36L2 RGS19 SYK PARVG GGA2 SH3TC1 MIF4GD SERP1 GRK2 CMTM7 SASH3 FAM78A CNPY3 REEP4 COTL1 GAPT SRSF7 CHN2 BRAT1 RGS18 IL16 DOK2 LIMD2
IRAG2 ACAP1 ABHD11 ARHGAP9 NACA MFNG TTC7A PYCARD ADORA3 LYL1 GRAMD4 RAP2B RASGRP4 SNX5 PDLIM2 RNF135 C1orf162 PTPN18 SCAMP2 DELE1 TOR2A NISCH RESF1 GIT2 RPS3A
IFFO1 CD180 TMC8 RP13-104F24.1 OTULINL DEF6 GPR65 FLI1 MPEG1 EIF3L TATDN3 INKA2 TTC31 ZNF652 AKNA DAGLB CALHM2 TUBGCP3 ADAP2 OXA1L OPRL1 OSGEP EIF2B1 ABHD14B CTDSP1
ATP5MC2 RPL7A RPS13 RTF2 CD300A MDM4 SLC39A3 RREB1 RASAL3 MAN2C1 UBAC1 NCF4 MIS18BP1 PEAK3 MAPKAPK3 STX10 WDR81 ARHGEF6 PIK3CD MEF2C CORO1A ANKRD13D ABI3 FES EEPD1
ZNF511 TMEM86A DRAM2 RPL15 USP4 FAM53B UNC119 SLC35A1 RIN3 EXOC3 TGFBR2 RASGRP2 RPL30 LIMD1 KCTD6 DOCK2 ARHGAP45 LINGO3 PDCD6 ZDHHC7 RP11-835E18.4 MS4A6A TMEM39B EPOR LPAR6
PIGS TK2 ENTPD6 P2RX1 HLA-DMB LAMTOR1 TBC1D22A TMEM129 RXRA APBB1IP METTL23 MRM2 CCDC69 RELCH GNPDA1 DNAJC4 RPS23 LAT2 BTK SMYD4 AP1B1 PLA2G15 LRRC25 IDH3B NSL1
DAZAP2 PRIM1 MIDEAS CIAO2A TPD52L2 ULK3 TANGO2 MRPL16 GCFC2 POLD4 ARHGAP30 COBLL1 SNAP23 NAGA HS1BP3 STK17B ARHGAP4 NHERF1 ARRDC2 FRAT2 RPL31 ARHGDIB SNX18 SNX2 SELPLG
CCR2 METTL17 SLC22A5 RP11-526D8.11 SLC25A3 TSSK2 SLC46A2 CHST14 NFATC3 STK11IP BIN2 UBE2FP3 RPL19 SLC25A20 AP2A2 PPM1M MKNK1 SSH2 MYO1F SPG21 ARHGAP15 APOC4 TLR5 TWF2 RPL7AP64
PPM1F QARS SAMHD1 CD302 CRTAP CORO7 UVRAG ARL11 IMMP1L CERKL DNAH1 DBNL SNX30 SCAP BIN1 NCKAP1L CEBPA HACD4 CIDEB RPS27 SUMO3 SSR1 CYRIB ZNF692 COX15
INKA1 INPP5B EVI2A THYN1 ZXDC HDAC3 MYLK4 NME8 ORAI3 RP11-927P21.5 ARPC3 RPS6 ETFRF1 KCNAB2 DEPDC5 TMEM37 TBC1D10C CSK PHYKPL CASQ2 SLC7A6 ENTR1 RCBTB2 FCHO1 RPL23
ADGRG5 GPX1 ANAPC16 TIPE2 UFC1 LURAP1 CRYM CTBP1 PDK2 DAB2 RPL29 MRI1 PCTP LBR NUP214 TMEM109 INTS10 ABHD15 MBD4 RPL10 LYPD8 ANKRD23 TLE3 ZSWIM7 P2RY11
TBCC BLNK RPL17 ZDHHC4 VSIR COMMD9 ZFAND2B RGL2 PHKG2 MAP3K3 SUN3 ARRDC1 HVCN1 PAK1 RPL13A MYCBP RAB3IL1 SUPT4H1 POP5 DENND4B SIDT1 FUZ CMTM3 SLC25A35 SOWAHD
